# WP_APOE_AND_MIR_146_IN_INFLAMMATION_AND_ATHEROSCLEROSIS

Organism: Homo sapiens
Source: MSigDB 2026.2.Hs, WikiPathways

ApoE and miR 146 in inflammation and atherosclerosis

Members (9):
APOE IRAK1 MIR146A NFKB2 RELA SPI1 TLR2 TLR4 TRAF6

Exact source: WP3926
